Organism: Bos taurus
Source: Gene Ontology annotations
Aspect: biological process
Evidence codes: IEA electronic annotation

Genes annotated directly (1):
- IRX3 (iroquois homeobox 3): involved in, IEA

GO term: atrioventricular bundle cell differentiation
The process in which a relatively unspecialized cell acquires the specialized structural and/or functional features of a cell of the atrioventricular bundle. These cells are specialized cardiomyocytes that transmit signals from the AV node to the cardiac Purkinje fibers.
Identifier: GO:0003167
Synonyms: AV bundle cell differentiation
Parent terms: is a His-Purkinje system cell differentiation; part of bundle of His development
